# negative regulation of endodermal cell fate specification

Organism: Bos taurus
Source: Gene Ontology annotations
Aspect: biological process
Evidence codes: IEA electronic annotation

Any process that restricts, stops or prevents a cell from specifying into an endoderm cell.

Genes annotated directly (1):
- MESP1 (mesoderm posterior bHLH transcription factor 1): involved in, IEA

Identifier: GO:0042664
Synonyms: down regulation of endodermal cell fate specification; down-regulation of endodermal cell fate specification; downregulation of endodermal cell fate specification; negative regulation of endoderm cell fate specification; suppression of endoderm cell fate; suppression of endodermal cell fate
Parent terms: is a negative regulation of cell fate specification; is a regulation of endodermal cell fate specification; is a negative regulation of endodermal cell differentiation
Regulates: negatively regulates endodermal cell fate specification
